# spermatogenic failure 70

Organism: Mus musculus
Source: Alliance of Genome Resources disease annotations
Evidence codes: IEA electronic annotation

A spermatogenic failure characterized by azoospermia or sperm immotility and necrozoospermia that has material basis in homozygous mutation in the PDHA2 gene on chromosome 4q22.3.

Associated genes (1):
- Pdha2 (pyruvate dehydrogenase E1 alpha 2): implicated via orthology, IEA based on PDHA2 (Hsa)

Identifier: DOID:0070569
Synonyms: SPGF70
Parent terms: is a autosomal recessive disease; is a spermatogenic failure
